Set: Regulation of Cell Cycle G2/M Phase Transition (GO:1902749)
Species: Homo sapiens
Database: Enrichr library GO Biological Process 2026
Set type: genes annotated to a Gene Ontology biological process
Resource: http://www.geneontology.org/

Genes (18):
USP17L2, MACROH2A1, CENPF, ATAD5, TP53, DYRK3, CCNQ, KCNH5, KIF14, ING4, CDKN1A, ATF5, MARK3, USP50, CDK10, NPM1, AURKA, NEK10
